Saprolegnia parasitica CBS 223.65: curated Gene Ontology annotations
Source: UniProt-GOA
Evidence codes: EXP inferred from experiment

extracellular region (cellular component, GO:0005576)
- HTP3 (Endonuclease Htp3): located in, EXP PMID:29904064
- Htp1 (RxLR effector protein Htp1): located in, EXP PMID:20659163

host cell (cellular component, GO:0043657)
- Htp1: located in, EXP PMID:20659163
